# histone H3K36 trimethyltransferase activity

Organism: Xenopus tropicalis
Source: Gene Ontology annotations
Aspect: molecular function
Evidence codes: IEA electronic annotation

Catalysis of the reaction: L-lysyl36-[histone H3] + 3 S-adenosyl-L-methionine = 3 H+ + N6,N6,N6-trimethyl-L-lysyl36-[histone H3] + 3 S-adenosyl-L-homocysteine. This reaction is the successive addition of three methyl groups to the lysine residue at position 36 of histone H3, producing histone H3K36me3.

Genes annotated directly (3):
- setd2 (SET domain containing 2): enables, IEA
- smyd5 (SMYD family member 5): enables, IEA
- LOC116406437 (SET and MYND domain-containing protein 5-like): enables, IEA

Identifier: GO:0140955
Synonyms: histone H3K36 mono/di/trimethylase activity; histone H3K36 trimethylase activity; histone lysine N-trimethyltransferase activity (H3-K36 specific)
Parent terms: is a histone H3K36 methyltransferase activity
